microRNA set: post-translational protein targeting to membrane, translocation (GO:0031204)
Species: Rattus norvegicus
Database: miEAA, GO Annotations indirect mature

microRNAs (5):
rno-miR-215, rno-miR-27a-3p, rno-miR-292-5p, rno-miR-378a-3p, rno-miR-378a-5p
